# G protein-coupled serotonin receptor binding

Organism: Canis lupus familiaris
Source: Gene Ontology annotations
Aspect: molecular function
Evidence codes: IEA electronic annotation

Binding to a metabotropic serotonin receptor.

Genes annotated directly (2):
- GNAI1 (G protein subunit alpha i1): enables, IEA
- GNAO1 (G protein subunit alpha o1): enables, IEA

Identifier: GO:0031821
Synonyms: G-protein coupled serotonin receptor binding; metabotropic 5-hydroxytryptamine receptor binding; metabotropic serotonin receptor binding
Parent terms: is a G protein-coupled receptor binding
